pi-body
Homo sapiens, Gene Ontology annotations

A P granule that contains the PIWIL2-TDRD1 module, a set of proteins that act in the primary piRNA pathway. The pi-body corresponds to the cementing material between mitochondria found in gonocytes.

Identifier: GO:0071546
Synonyms: intermitochondrial cement
Parent terms: is a P granule
Aspect: cellular component
Evidence codes: IBA biological aspect of ancestor; IEA electronic annotation; ISS sequence or structural similarity

Genes annotated directly (6):
- ANKRD34A (ankyrin repeat domain 34A): is active in, IBA
- ANKRD34B (ankyrin repeat domain 34B): is active in, IBA
- ANKRD34C (ankyrin repeat domain 34C): is active in, IBA
- ASZ1 (ankyrin repeat, SAM and basic leucine zipper domain containing 1): is active in, IBA | located in, ISS; IEA
- DDX4 (DEAD-box helicase 4): located in, ISS
- MOV10L1 (Mov10 like RNA helicase 1): located in, ISS

Genes annotated directly: located in, ISS; IEA (4):
- PIWIL2 (piwi like RNA-mediated gene silencing 2)
- TDRD1 (tudor domain containing 1)
- TDRD5 (tudor domain containing 5)
- TDRKH (tudor and KH domain containing)
